# Retinitis pigmentosa-juvenile cataract-short stature-intellectual disability syndrome

Organism: Homo sapiens
Source: Orphanet rare diseases and associated genes

A rare, genetic, syndromic rod-cone dystrophy disorder characterized by psychomotor developmental delay from early childhood, intellectual disability, short stature, mild facial dysmorphism (e.g. upslanted palpebral fissures, hypoplastic alae nasi, malar hypoplasia, attached earlobes), excessive dental spacing and malocclusion, juvenile cataract and ophthalmologic findings of atypical retinitis pigmentosa (i.e. salt-and-pepper retinopathy, attenuated retinal arterioles, generalized rod-cone dysfunction, mottled macula, peripapillary sparing of retinal pigment epithelium).

Associated genes (1):
- RDH11 (retinol dehydrogenase 11): disease-causing germline mutation(s) (loss of function), PMID:24916380

Identifier: ORPHA:436245
Parent terms: is a Multiple congenital anomalies/dysmorphic syndrome-intellectual disability; is a Genetic multiple congenital anomalies/dysmorphic syndrome-intellectual disability; is a Rare disorder with progressive generalized retinal disorder as a major feature
